ZNF517 (zinc finger protein 517)
Homo sapiens, ChEA3 tissue library, cervix

Content: genes co-expressed with the factor in samples of this tissue

Co-expressed genes (300):
ANKUB1, RGL4, IGSF11, REG4, FBXW12, DMBT1L1, RP11-476B13.2, SLC15A4, DNM3, AC008565.1, BOLL, SEC63P1, CD1A, RPL21P18, BANK1, AC011933.2, RPL19P11, CTD-2158P22.1, CLEC1B, LAIR2, FABP1, CHD5, ORM1, AC090804.1, MTND6P9,
RP11-380G5.3, CTD-2184D3.1, RP11-315D16.2, YWHAZP3, TRPC5, TDRD1, OFD1, RPS15AP16, FNDC5, RP11-343B5.1, RPS27P23, IL22, APOBR, NPIPB6, CCDC159, AC079922.2, IL2, CRYBA1, RP11-449H3.2, AC006042.8, SERPIND1, RPS3AP29, ANKRD30BP2, RP11-615I16.1, LCK,
RP11-99A14.1, G6PC1, NAP1L6P, RP3-521E19.3, FAM3B, EBF2, ARMC8, RP11-59H7.1, TMEM233, RPS2P44, COX6B1P3, RP3-329A5.1, KLF2P2, FGF22, ZNF696, DGLUCY, GALT, PIP, AP000797.1, HTR1DP1, RP11-176H8.3, RP1-102G20.2, RP11-34E5.4, CEACAM4, HMGCS2,
RP5-1056L3.3, ARGFXP1, BLACE, TERB2, RP4-612B18.1, RPL36P20, C12orf56, CISD1P1, RP11-558F24.2, CCDC89, RP11-456P18.2, DEFA4, RP11-151H2.3, RP11-341D18.6, TMEM163, RP11-537I16.2, BEND5, RPS3AP14, C1orf87, ADORA3, KIR2DS1, MMEL1, RPL26P34, OFD1P15Y, RPL18AP14,
MTCYBP22, TOMM20P2, NAPSB, RPL17P45, HMGB1P17, RP11-126M14.1, MS4A3, RPL7P2, RP11-234N17.1, RP11-379B18.1, RP11-428L21.2, RPS24P16, CPN1, OR9A4, MAP1LC3C, PRRG3, RPL23AP72, KCTD9P3, ATP5PDP1, RP11-320A16.1, RP11-155G14.1, RP3-477M7.5, HMGB1P14, RP11-793K1.1, RPL15P2,
ITLN1, SEZ6L, SPRR2B, MARCHF2, ART3, AC104076.2, RPS7P5, HBB, RPL5P4, LGALS12, C10orf105, RP11-227H15.7, HERC2P3, UNC93B6, TMPPE, BBS5, SNX31, OMG, DNAH10, RPL23AP83, INPP5K, TNNT3, GPX6, PCDH15, RP11-290L7.3,
HNRNPA3P4, SETP5, SSX13P, PMM2P1, RP11-55K22.2, CIB3, RP1-22N22.1, BCLAF1P1, APOOL, ARHGEF4, PPIAP32, RP11-709A23.2, RPS15AP6, RP11-289K10.1, RP13-228J13.5, RP11-389O22.5, AC104308.2, RPL7P27, FCRLA, KRT8P10, WASF4P, CLC, RP11-509M23.1, RP1-217P22.2, RP11-327P2.7,
RP4-635E18.9, C2CD4A, RP5-966M1.7, NPM1P41, RP3-476K8.4, RP11-463H24.1, RPL30P4, TSKS, BICDL1, AC019181.3, MEIG1, HNRNPRP1, TNRC18P1, HNRNPA1P25, ZNF812P, PABPC1P11, HS3ST1, NPM1P48, RP11-18B3.2, TRBC1, PSMA6P1, HSPBAP1, MTCO2P2, ZNF695, SLC36A4,
AQP11, HSPE1P6, GGTA1P, CACNG8, NXNL1, RPL13AP2, SMG1P4, AC009963.5, FBXL8, DPRXP4, CENPC, MTND3P12, PPP4R1L, PRF1, RD3, SYT17, UPF3AP3, NPM1P38, FABP5P3, RP11-507E23.1, AOC1, ANKDD1A, SLC7A9, DTHD1, FKBP11,
ARID1B, CFAP90, KCNQ3, SHPK, CXCR6, GPR34, RP11-162G10.1, PRDM9, PKD2L1, ARHGEF28, ECM2, RGPD5, C2CD2L, AKR1B10P2, SLC66A1, ERC2, RP1-99E18.2, AC079807.3, ZNG1F, RP5-827C21.1, ATG16L2, AQP8, GPA33, RP3-525L6.2, AC010492.2,
MRPS33P2, HERC2P2, CCL17, ABC7-481722F1.1, RP11-163O19.10, ELOCP14, ELOCP7, PPP1R2C, GPM6A, RP11-665E10.1, NDUFA5P12, HLA-DRB8, CCDC57, MRPS21P1, RPL17P3, LRRIQ4, WASH2P, BOLA2P1, PIGFP2, RPL12P25, AQP7P2, RP11-1099M24.7, HEATR5B, SNRPD2P1, SUN1,
SMG1, DDX11, RTN1, REG1A, TBC1D3I, CACNA1B, PDCD5P1, SPDYE10, SLC25A5P2, NRBF2P3, NACAP7, CD2, GUCA2A, MARCHF3, ABRA, NRBF2P4, NARF, RP11-724O16.1, SLC22A20P, RPS6P25, SLC67A1, TLDC2, RPS17P2, SLC17A4, RP11-321A17.3
